# regulation of cholesterol efflux

Organism: Homo sapiens
Source: Harmonizome dataset GO Biological Process Annotations 2015
Set type: biological process

Any process that modulates the frequency, rate or extent of cholesterol efflux. Cholesterol efflux is the directed movement of cholesterol, cholest-5-en-3-beta-ol, out of a cell or organelle. (Gene Ontology, GO_0010874)

Genes (20):
ABCA1, ABCA12, ABCA7, ABCG1, ADIPOQ, APOE, CETP, EGF, LAMTOR1, LRP1, NFKBIA, NR1H2, NR1H3, PLA2G10, PLTP, PON1, PTCH1, SHH, SIRT1, SREBF2

Link: http://amigo.geneontology.org/amigo/term/GO:0010874
